Gene list: bladder transitional cell papilloma
Species: Homo sapiens
Database: Harmonizome dataset DISEASES Text-mining Gene-Disease Association Evidence Scores
Set type: disease
Association: gene-disease associations from automated text-mining of biomedical literature
Measurement: association by text-mining

Genes (29):
FGFR3, PTGES2, LMAN1, OR2AG1, FGF3, ACOT13, KRT20, MIB1, MRPS7, CASP2, MSH6, RICTOR, TP53, PTGES, PXN, PAX8, MSH2, SDHB, BIRC5, MLH1, TAP1, FLNA, PCNA, RAC3, SLC2A1,
RAC1, CDKN1B, XIAP, CCND1
